Organism: Homo sapiens
Source: Harmonizome dataset CCLE Cell Line Gene CNV Profiles
Set type: cell line
Association: gene-cell line associations by copy number variation of gene across cell lines
Measurement: copy number variation by microarray

High copy number (1454):
DENND10, EIF3A, SFXN4, RNU6-16P, SLC17A8, GAS2L3, ANO4, SLC5A8, NR1H4, NEDD1, MIR4682, PAX6-AS1, MIR4470, ASPH, MIR4303, LOC643770, MIR1251, MIR135A2, SLC9A7P1, VEZT, MIR331, MIR3685, FGD6, DEPDC4, SCYL2,
ACTR6, GOLGA2P5, MIR1827, AMDHD1, SNRPF, NTN4, ELK3, FUZ, MIR4749, PTOV1-AS1, MED25, PTOV1, PNKP, SIGLEC16, SIGLEC11, PRDX3, XPNPEP1, FAM204A, ADD3-AS1, PRLHR, RAB11FIP2, ADD3, MIR4681, CASC2, TIAL1,
SPMIP5, PNLIP, PNLIPRP1, PNLIPRP2, BAG3, PNLIPRP3, RGS10, MCMBP, SEC23IP, GARIN6, MIR548Q, SNORA53, SLC25A3, APAF1, IKBIP, INPP5F, NAPSA, FSHB, KCNA4, METAP2, USP44, NR2C1, HAL, LTA4H, CDK17,
INSYN2A, NPS, KCNC3, KLK5, KLK6, KLK7, MYH14, KLK4, KLK8, KLK9, KLK12, KLK10, KLK11, CTU1, SIGLEC7, SIGLEC17P, CD33, SIGLECL1, METTL15, SIGLEC8, C10orf120, KLK3, KLKP1, KLK2, ZNF473,
NANOS1, SNORA19, CACUL1, AP2A1, GPR32, SNORD88C, TMEM277P, RRAS, SNORD88A, SNORD88B, KLK1, ACP4, C19orf48P, TMPO, TMPO-AS1, RMST, ADRA2A, RPL13AP6, SHOC2, MIR4680, BBIP1, PDCD4-AS1, PDCD4, MIR4751, SMNDC1,
SMC3, DUSP5, RBM20, ATF5, MXI1, GPAM, MIR4483, PLEKHS1, DCLRE1A, NHLRC2, CASP7, HABP2, ENO4, NRAP, CCDC172, GFRA1, HSPA12A, MIR4295, SHTN1, EMX2, VAX1, KCNK18, MIR3663, TCF7L2, EMX2OS,
SLC18A2, ADM5, MIR5088, CPT1C, IRF3, UCP2, SCAF1, MIR378C, C10orf88, FAM24B, LOC399815, CUZD1, FAM24B-CUZD1, DMBT1L1, FAM24A, CEACAM3, TRUB1, FHIP2A, OR4A16, MYBPC2, LRRC4B, ASPDH, JOSD2, SYT3, EMC10,
NR1H2, POLD1, GARIN5A, SPIB, NAPSB, SNAR-F, C19orf81, ARL14EP, CEACAM6, MUC15, IKZF5, PSTK, ADRB1, AFAP1L2, UCP3, IZUMO2, SNAR-D, SNAR-B2, SNAR-B1, MIR4696, RNF169, POLD3, XRRA1, TPBGL, ARRB1,
MIR326, CLEC11A, SHANK1, IGLON5, MIR2110, TDRD1, CLDND2, C19orf84, VSIG10L, ETFB, NKG7, LIM2, PRRG2, NEU3, SPCS2, PRR12, SIGLEC10, LOC100129083, CCDC186, VWA2, MKI67, FOXI2, MGMT, CEACAM18, KLK14,
KLK13, SIGLEC9, LIN7C, CCDC34, MIR610, LGR4, BDNF, BDNF-AS, KIF18A, NOSIP, ZNF473CR, LINC01530, TSKS, C10orf90, SERPINH1, TBC1D17, AKT1S1, MIR4750, GDPD5, EBF3, MIR4297, CTAGE7P, C10orf143, WIF1, GLRX3,
LEMD3, ZDHHC6, NUP62, WDR11-DT, KCNE3, LIPT2, IL4I1, GRK5, VTI1A, LOC283214, CLRN3, PDZD8, PTPRE, PRMT1, BCL2L12, MIR125A, MIR99B, MIRLET7E, SPACA6, BNIP3, LINC01164, PPP2R2D, DPYSL4, PLPP4, STK32C,
NKX6-2, TACC2, ZNF511, TUBGCP2, ADAM8, VENTX, MIR202, KNDC1, UTF1, ADGRA1, TRIM51HP, TRIM48, VRK3, CFAP46, LINC02870, PWWP2B, MIR3941, PLEKHA1, ARMS2, LRRC27, HTRA1, TEX36-AS1, TEX36, FANK1, DCDC1,
MPPED2, SLC5A12, ANO3, INPP5A, PAX6, IMMP1L, ELP4, DNAJC24, PPME1, ACADSB, CHRDL2, C2CD3, MPV17L2, RAB3A, IFI30, PIK3R2, IQCN, PDE4C, LOC729966, MAST3, NSMCE4A, ZNF766, MIR643, ZNF480, ZNF610,
OR2AT4, SLCO2B1, SIGLEC6, SIGLEC12, MOGAT2, MAP6, SNORD15B, SNORD15A, KLHL35, RPS3, FIBIN, BBOX1, DOCK1, FRG2B, ZNF175, MIR4296, ZRANB1, FAM53B, CTBP2, ACSL5, EMSY, BUB3, HMX2, ABLIM1, HMX3,
HAS1, FPR1, WNT11, MIR3188, JUND, NARS2, ADAM12, LINC01168, JAKMIP3, CALY, FUOM, PRAP1, NKX1-2, OAT, BTBD16, PGM2L1, TENM4, UROS, FLJ37035, MMP21, LOC283038, MIR4484, DHX32, BCCIP, CCDC38,
EEF1AKMT2, IL12RB1, ZNF137P, ZNF701, PPP2R1A, ZNF880, ZNF528, ZNF83, ATE1, LRRC32, GUCY2EP, BIRC8, FAM90A27P, RCN3, SIGLEC5, LHPP, THAP12, DGAT2, WDR11, UVRAG, ZNF611, ZNF600, LSM4, MIR3189, ZNF320,
ATRNL1, LRRC25, SPRN, GDF15, SSBP4, ISYNA1, MIR3944, ECHS1, PAOX, RCN1, EIF3M, EDRF1, CCDC73, B3GNT6, OMP, CAPN5, GDPD4, MYO7A, P4HA3, TSKU, FGFR2, ACER3, ZNF808, ZNF534, WT1-AS,
ZNF845, ZNF765, VN1R4, VN1R2, ZNF525, ZNF677, KCNN1, ARRDC2, SLC5A5, RPL18A, SNORA68, MAP1S, FCHO1, HELB, IRAK3, KLK15, FPR2, NWD1, CHST15, TMEM38A, ZNF160, ZNF816, ZNF836, ZNF702P, ZNF577,
GPR26, CPXM2, CYP1B1-AS1, ZNF613, HAUS8, NXNL1, TMEM221, MVB12A, BST2, GTPBP3, ANO8, PGLS, SLC27A1, UNC13A, NIBAN3, PLVAP, COLGALT1, DDA1, MRPL34, QSER1, PRRG4, MYO9B, ANKLE1, ABHD8, FKBP8,
ZNF415, ZNF347, WT1, USP35, FTL, BAX, HSD17B14, TIMM23, NUCB1, DHDH, CGB3, LHB, RUVBL2, ZNF578, GYS1, MAPK8, NR2F6, OCEL1, USE1, USHBP1, BABAM1, TPM3P9, LINC00865, CCDC124, ABRAXAS2,
JAK3, INSL3, B3GNT3, SMIM7, CHERP, CALR3, C19orf44, F2RL3, SIN3B, FPR3, PGPEP1, FAM32A, CIB3, TCERG1L, VSTM1, TARM1, OSCAR, ZNF649, RPL13AP5, CD59, LMO2, C11orf91, FBXO3, RPP30, ANKRD1,
CEP55, HTR7, GAB2, DEPDC7, KXD1, HSH2D, ELL, CLNS1A, AQP11, KCTD21, KCTD14, AAMDC, RSF1, ALG8, NDUFC2-KCTD14, NDUFC2, THRSP, INTS4, PLEKHA4, PPP1R15A, NUDT9P1, LINC00502, OR10H5, ARHGAP22, OR10H1,
ZNF813, UCA1, MARK2P9, ZNF761, MSRB3, RAB8A, MSMB, MARCHF5, FLJ37201, KIF20B, NCOA4, MIR107, PANK1, KLF2, AP1M1, TMEM273, FAM170B-AS1, FAM170B, TNKS2, PPP1R3C, FGFBP3, SLC35E1, LLPH, TMBIM4, BTAF1,
MIR4294, VSTM4, ZNF616, ZNF816-ZNF321P, CYP26A1, CYP26C1, NDUFA3, ZNF321P, HHEX, ZNF841, ZNF614, ZNF350, MYADM, LRRC18, KIAA1549L, CAPRIN1, INA, RPEL1, NT5C2, PCGF6, DNTT, PAK1, OPALIN, CSTF3-DT, ABTB2,
NAT10, CAT, BLTP3B, ELF5, MYOF, TM9SF3, CPEB3, ZNF665, TLL2, TFPT, HNRNPA1P10, TMC4, CNOT3, LENG1, PRPF31, MBOAT7, CACNG6, CACNG8, MIR935, TSEN34, TULP2, PCGF5, CYP4F24P, LAIR1, CYP2C8,
CYP2C9, LILRA4, CYP2C18, LILRB5, LILRA5, TECTB, EXOC6, SLC16A12, IFIT5, IFIT1, IFIT1B, LILRB2, DPRX, LOC284379, PIK3AP1, MIR517B, MIR520G, MIR520D, MIR516B1, MIR518A2, MIR517C, MIR518D, MIR522, MIR521-1, MIR518A1,
MIR519A1, MIR527, MIR520H, MIR516A1, MIR518E, MIR1323, MIR498, MIR512-2, MIR512-1, MIR520E, MIR519E, MIR515-1, MIR515-2, MIR523, MIR525, MIR520C, MIR520A, MIR521-2, MIR519D, MIR526A1, MIR524, MIR520F, MIR517A, MIR520B, MIR518C,
MIR518B, MIR518F, MIR526B, MIR1283-1, MIR519C, EPS15L1, ENTPD1, LGI1, LINC00661, OR10H4, KIF11, RBP4, PDE6C, BLOC1S6, NDUFB8, SEC31B, CYP4F11, SYTL5, TRAF6, IFTAP, RAG2, RAG1, WDFY4, HIPK3, TECR,
DNAJB1, MIR639, NDUFB7, FFAR4, CLEC17A, TPM4, BLNK, DUOX1, DUOXA1, DUOXA2, EIF3J, EIF3J-DT, MIR3157, CTDSPL2, LINC00294, CSTF3, TCP11L1, CC2D2B, LIPM, LIPJ, CYP4F2, LIPN, LIPF, CACNG7, RNLS,
OGDHL, C10orf53, PRKCG, EHF, SNORA12, LIPK, CWF19L1, ZFAND4, ARHGAP35, TMEM160, OR10H3, TERB2, HECTD2, SHF, HECTD2-AS1, MIR147B, SLC30A4, COXFA4L3, OR13A1, IDE, HMGN2P46, SPRNP1, SYCE1, CYP2C19, ALOX5,
IFIT3, IFIT2, SLIT1-AS1, LCOR, ZC3H4, ZNF28, MIR1283-2, MIR516A2, MIR4752, ZNF331, MIR519A2, MIR516B2, MIR526A2, RPS9, LIPA, MIR519B, LOXL4, WNT8B, BLOC1S2, MIR1287, OLMALINC, SCD, CNNM1, TTYH1, GUCY2GP,
PRR5L, LDLRAD3, COMMD9, MIR3973, OR10H2, LINC00905, SNAR-E, AP2S1, FRA10AC1, NKX2-3, DRGX, CYP4F3, C10orf71, HIF1AN, DMBT1, ZNF432, MIR4300, ZNF615, MARCHF8, ACSM6, PTGER1, GIPC1, SCART1, SLC28A2, PDLIM1,
MIR3156-1, MIR346, RGR, GHITM, GPR15LG, ALG10B, LRIT2, LRIT1, ZNF333, OR7C1, PATL2, NLRP12, MIR372, MIR373, MIR371B, MIR371A, B2M, SPG11, PIPSL, MIR4679-1, MIR4679-2, ANKRD22, ZNF518A, KCNIP2-AS1, KCNIP2,
OGA, FGF8, NPM3, FAS-AS1, FAS, ACTA2, CYP2E1, PGBD3, SLC18A3, CHUK, NPAS1, CPN1, CNNM2, AS3MT, ERLIN1, CYP17A1, RPSAP52, BORCS7-ASMT, BORCS7, CHAT, OR7A17, BTRC, MIR4678, GATM, AFG2B,
LILRA3, NOC3L, CAND1, HELLS, MINPP1, PLCE1-AS1, NOLC1, PPRC1, PKD2L1, GOT1, TMEM72, FRAT1, MIR4685, HPS1, CYP4F8, PYROXD2, R3HCC1L, ARHGAP19, HPS6, RASAL3, FKRP, STRN4, SLC1A5, PNMA8B, CALM3,
ENTPD7, CUTC, PPP5D1P, COX15, SLC25A28, CH25H, ZNF468, MIR3158-1, MIR3158-2, CXCL12, PTGIR, DACT3, GNG8, DACT3-AS1, POLL, FBXW4, DPCD, SQOR, OPN4, CFL1P1, KLLN, GLUD1, SNCG, ADIRF, MMRN2,
STAMBPL1, FJX1, TRIM44, ALDH18A1, TCTN3, PKN1, LINC00858, ANKRD30BP3, GRID1-AS1, ADGRE2, OR7A5, OR7A10, CDHR1, PRKD2, MIR320E, TRIM69, MTG1, HMGA2, PAMR1, TAF5, ERCC6, SORBS1, ATAD1, WASHC2C, CALHM2,
MARVELD1, PNMA8A, CCDC8, ANKRD2, C10orf62, PLCE1, PITX3, ELOVL3, SLC35G1, TBC1D12, MIR1307, ATP5MK, GPIHBP1, LDB1, ZNF22-AS1, DEPP1, RASSF4, ZNF22, FRAT2, SH3PXD2A-AS1, MMS19, CYP4F22, PGLYRP2, EPHX3, BRD4,
PAPSS2, WIZ, MIR1470, AKAP8L, AKAP8, LOC100130539, GOLGA7B, CRTAC1, HNRNPA3P1, WAPL, AGAP11, BMPR1A, FAM25A, LDB3, ZNF485, ZNF32-AS3, ZNF32-AS2, ZNF32-AS1, ZNF32, ADGRE5, MIR1343, APIP, CALHM3, ARMH3, GRIP1,
DNMBP-AS1, DNMBP, SFRP5, ZFYVE27, LY6E, UBTD1, MORN4, PI4K2A, LY6S-AS1, HOGA1, FAM245A, FRMPD2, LINC00840, LINC00619, NFKB2, PSD, FBXL15, CUEDC2, C10orf95-AS1, C10orf95, MIR146B, RRP12, CPAMD8, ACTR1A, AGAP7P,
LOC388942, LBX1-AS1, LBX1, CCNJ, RSU1P2, LILRB3, PDHX, SLC1A2, NEURL1, LINC02898, SLK, CDK6, ADGRB1, JRK, LYPD2, SLURP1, THEM6, ABCC2, TRIM8, SORCS3, MIR4482, GSTO1, ARC, CALHM1, GML,
CYP11B1, GSTO2, PSCA, LOC100288181, LY6K, AVPI1, CYP11B2, LY6E-DT, GBF1, LINC00841, OR7C2, NOTCH3, CCSER2, ENTPD1-AS1, ITPRIP, PDCD11, SLC1A6, PPP5C, HIF3A, TEKTL1, EXOSC1, PGAM1, ZDHHC16, SLC68A1, ZNF487,
ZNF239, MIR936, COL17A1, SFR1, CSGALNACT2, FXYD4, HNRNPF, RASGEF1A, KAZALD1, TWNK, MRPL43, SFXN3, MIR608, PDZD7, LZTS2, SEMA4G, DKFZP434J0226, IGFL3, IGFL2, CD44, IGFL4, TLX1NB, TLX1, IGFL1, MIR609,
DUOX2, ADGRE3, LILRA6, ARL3, COPS2, NDUFAF4P1, MIR4716, WBP1L, LY6H, SH3PXD2A, AGAP6, WASHC2A, CFAP58, STN1, MED26, MIR5100, BMS1, CASP14, SUFU, SORCS1, ARHGAP19-SLIT1, SLF2, SLIT1, LINC00051, MIR4472-1,
TSNARE1, SECISBP2L, LINC00839, GRID1, PAX2, ZNF37BP, UBE2V2, DDX39A, SLC12A1, PKDCC, LOC401463, BHLHE22, LINC00251, CTXN2, SFXN2, CEBPD, CLXN, LINC01289, MCM4, HPSE2, CFAP43, HACL2, SYDE1, OR1I1, ZNF33B,
FBN1, DUT, CYP7B1, LINC01299, ASAH2, SLC24A5, MYEF2, LINC00293, EID1, CEP152, SHC4, PSMG3, TFAMP1, PSMG3-AS1, TMEM72-AS1, MIR124-2, MIR124-2HG, CPNE8, NRG3, B9D2, EXOSC5, TMEM91, PPDPFL, PRKDC, LOC100287846,
MIR339, NKAIN3, GGH, TTPA, MICALL2, CHCHD7, PYCR3, TIGD5, INTS1, GALK2, MAFK, TMEM184A, ATP6V1H, EML4, GSDMD, MOS, ZNF488, MRM2, NUDT1, CES1, ERICH4, B3GNT8, TGFB1, SNX8, BCKDHA,
DMAC2, CARD11, CEACAM7, LOC100507651, LOC286177, LINC00588, ZC3H3, ELFN1, MIR4655, LINC00968, PENK, MAFA, RHPN1-AS1, RHPN1, GPR146, SOX17, EIF3B, BPNT2, GPER1, TCEA1, RGS20, CHST12, SIGLEC14, GFUS, FGF7,
MRPL15, NAPRT, ASAH2B, EEF1D, MROH6, SNAI2, DTWD1, PCMTD1, RET, RP1, RPS20, SNORD54, FLJ44511, PDGFA, ZFAND2A, CEACAM21, UBXN2B, BRAT1, UNCX, CEACAM5, CEACAM4, AMZ1, CA8, TTYH3, CYP7A1,
RAB2A, A1CF, YTHDF3, CYP4F12, PTP4A3, MROH5, NPBWR1, LYPLA1, MAD1L1, FAM227B, MIR4648, LFNG, MIR605, FAM110B, SDR16C5, GET4, GDF2, BCL2L10, ZNF696, GDF10, ZFP41, GLI4, LOC442497, FOXL3-OT1, ADAP1,
MTFR1, SUN1, TMEM68, RBP3, DNAAF5, LOC100130298, LRRC37A2, PRKAR1B, ARMC1, ZNF623, FAM135B, SDCBP, ALKAL1, TOP1MT, OPRK1, GPR20, LINC01300, FAM20C, HDC, SLC27A2, SBF1P1, NSF, NRBP2, PUF60, MIR937,
LYSMD2, SCRIB, DENND3, ATP8B4, TMOD2, TMOD3, MIR708, MIR5579, CHRAC1, LEO1, MAPK6, PDE7A, NSMAF, PCAT19, COPS5, SNHG6, SNORD87, MCMDC2, TCF24, PTTG3P, PPP1R42, IQCE, PREX2, LINC00967, CRH,
SLC45A4, TSPAN14, CHLSN, MIR4664, SACK1H, IQANK1, LYN, CYP2W1, CHD7, COX19, KCNK9, EPPK1, XKR4, SCG3, DMXL2, TRAPPC9, RRS1, AP4E1, DCAF13P3, RRS1-DT, ADHFE1, MAT1A, GNA12, SCX, HSF1,
BOP1, CSTF2T, DGAT1, CATSPERQ, SCRT1, DNAJC5B, DYDC2, DYDC1, TGS1, SGMS1, AGO2, LOC286189, SH2D4B, GABPB1-IT1, MIR4712, GABPB1-AS1, GABPB1, SLC29A3, TRIM55, MIR661, ANXA2P3, CCDC166, LINC02878, MAPK15, PLAG1,
EXOSC4, SHARPIN, MAF1, CYC1, WDR97, GRINA, GPAA1, PARP10, SPATC1, OPLAH, PLEKHB1, MIR4713, TIPE3, GLDN, CYP19A1, RELT, COA4, MRPL48, DCSTAMP, PAAF1, TOX, SLC52A2, FBXL6, C8orf44, VCPIP1,
VXN, SGK3, C8orf44-SGK3, MYBL1, LRP12, PPP1R16A, ZNF34, ZNF251, LRRC24, LRRC14, C8orf82, ARHGAP39, RECQL4, SLC33A2, GPT, PLEC, ZNF707, SNORD98, CPNE3, PSKH2, CSPP1, LOC100505718, PRXL2A, SLC39A4, VPS28,
CPSF1, MIR939, MIR1234, MROH1, TONSL, ADCK5, MIR548H4, TET1, C8orf33, HGH1, RAB6A, ZFAT-AS1, P2RY6, P2RY2, EYA1, ZNF517, RPL8, COMMD5, ZNF7, RB1CC1, DNAJB13, HNRNPKP3, LOC441666, ZNF250, OR4C13,
DPYS, TRPM7, FOXH1, SPPL2A, USP8, ZNF628, NAT14, MIR129-2, SHISA7, UBE2S, ISOC2, DNA2, SBK2, SBK3, SLC25A16, KIFC2, ARFGEF1, TMED10P1, CA13, ZNF252P-AS1, CA3, CA2, FAM168A, CNGB3, ZNF16,
ARHGEF17, C8orf34, COL22A1, SPIDR

Low copy number (267):
CKMT1A, SCNN1B, PCDH10, GJA5, RORC, SLCO1B7, ZBTB7A, STK33, DOCK9, FAM74A1, CNTNAP3, MIR29B2, MIR29C, LOC148696, DBNDD2, SYS1-DBNDD2, APOLD1, CATSPER2, GNG12-AS1, PIAS4, WLS, PABPC4L, NCKIPSD, DUX4L7, NPIPA1,
NOMO1, FNDC1, TSPAN11, SOX1, NAXD, ING1, ANKRD10, PRECSIT, TEX29, DIO2-AS1, SPMIP2, LRRTM2, TLE2, TAS2R46, TUBGCP3, CARS2, COL4A2-AS1, MCF2L-AS1, GOLGA6L6, GOLGA8CP, TGFBR2, RNU6-53P, MSR1, SPACA7, ATP11AUN,
F10, F7, SWINGN, GAS6-DT, LINC00552, CDC16, UPF3A, GPATCH2, NBEAP1, LAMP1, CUL4A, PROZ, ADPRHL1, MDGA2, ARHGEF7, SPINK13, GADL1, GRK1, ATP4B, NBPF11, LINC01193, RASA3, LOC646214, GAS6-AS1, GAS6,
RUNX1T1, TFDP1, TCAF1, LOC154761, DCUN1D2, MAP7, GRTP1, PCID2, COL4A1, WDR7, HERC2P3, CXADRP2, CHAMP1, TMEM255B, TPTE, CTNNA1, LINC00333, MIR2681, RFC3, METTL21C, MIR548AS, BIVM-ERCC5, ERCC5, TEX30, CHEK2P2,
BCRP2, BAGE2, BAGE4, BAGE3, LINC00460, SLC9D1, PCCA-AS1, MIR4705, MIR4306, LRTM3, METTL21EP, BIVM, POGLUT2, TPP2, COL4A2, KCNIP4, RAB20, CFHR4, ARGLU1-DT, PRODH, LIG4, EFNB2, TMTC4, MYO16-AS1, IRS2,
ARGLU1, FGF14-AS2, SLC10A2, ZIC2, ZIC5, FKSG29, MIR623, LINC00443, DCT, ABHD13, FGF14-IT1, TM9SF2, MIR548F3, UBAC2-AS1, TNFSF13B, TGDS, CTAGE15, MIR19B1, MIR20A, MIR17HG, MIR17, MIR18A, MIR92A1, MIR19A, SOX21,
GPR180, GPC6-AS2, GPR183, GPR18, RAP2A, SLITRK6, OXGR1, LINC00359, IPO5, LINC00379, LINC00410, DNAJC3, LINC00343, GPC5-AS1, UBAC2, NF1P2, LINC00433, SLITRK5, MIR4500, LINC00351, EPHA1-AS1, MBNL2, GGACT, PACRG, OR5P2,
ATP11A, TCAF2, PDE1C, MIR622, MIR4500HG, LINC00353, PCCA, DZIP1, ITGBL1, RNU6-69P, UGGT2, RNF113B, MACROD2-AS1, SPI1, LINC00559, MIR3170, SLC15A1, MST1P2, HS6ST3, STK24, CROCCP2, POM121L8P, OR4N3P, AKAP6, SPATA31A1,
LOC340357, REREP3, NBPF1, GSTT4, TOP6BL, RCE1, LRFN4, SLC29A2, RIN1, BRMS1, B3GNT1, DAOA, CD248, FGF14, SLITRK1, PRR5-ARHGAP8, CLYBL, DOC2GP, NUDT8, NDUFV1, ACY3, TBX10, GSTP1, SSH3, ANKRD13D,
NALCN-AS1, ACTN3, RBM14, CCDC87, CCS, RPS6KB2, CDK2AP2, GPR152, CORO1B, PTPRCAP, TMEM134, CABP4, ZDHHC24, CABP2, CARNS1, RBM4B, RBM4, RBM14-RBM4, SPTBN2, ALDH3B2, BBS1, NPAS4, DAOA-AS1, YIF1A, CNIH2,
PACS1, TMEM151A, KLC2, RAB1B, PRKCI, TBC1D10C, LRRC34, SAMD7, LOC100128164, SEC62, ACTRT3, MYNN, C11orf86, PC, PPP1CA, RAD9A, CLCF1

Gene set: SNU668
cell line derived from stomach (Cancer Cell Line Encyclopedia)
